# Coffin-Siris syndrome 3

Organism: Rattus norvegicus
Source: Alliance of Genome Resources disease annotations
Evidence codes: IEA electronic annotation

A Coffin-Siris syndrome that has material basis in an autosomal dominant mutation of the SMARCB1 gene on chromosome 22q11.23.

Associated genes (1):
- Smarcb1 (SWI/SNF related BAF chromatin remodeling complex subunit B1): implicated via orthology, IEA based on SMARCB1 (Hsa), Snr1 (Dme)

Identifier: DOID:0070045
Synonyms: autosomal dominant mental retardation 15; CSS3; INTELLECTUAL DISABILITY, AUTOSOMAL DOMINANT 15; MRD15; SMARCB1-RELATED BAFOPATHY
Parent terms: is a Coffin-Siris syndrome
